Disease: central nervous system vasculitis
Species: Homo sapiens
Database: Alliance of Genome Resources disease annotations
Description: A vasculitis that is characterized by inflammation of blood vessel walls in the brain or spine.
Identifier: DOID:525
Synonyms: central nervous system angiitis; cerebral angiitis; cerebral vasculitis; CNS Vasculitis; granulomatous arteritis; postzoster arteritis
Parent terms: is a autoimmune disease of the nervous system; is a cerebrovascular disease; is a vasculitis
Child terms with annotated genes: temporal arteritis (21)
Evidence codes: IAGP association of genotype and phenotype

Associated genes (1):
- HLA-A (major histocompatibility complex, class I, A): implicated, IAGP PMID:28734234

Further genes annotated to more specific terms (21):
IL4, FCGR2A, JAG1, IL17A, IL21R, HLA-DRB1, PTPN22, IL18, CSF2, MMP9, MFGE8, MBL2, MMP2, CHI3L1, IFNG, CRP, TLR4, ELN, FCGR3A, DLL1, CCL2
